# Non-sensory supporting cells, Neuromast

Organism: Danio rerio
Source: singleCellBase
Tissue: Neuromast

Markers, PMID 32109392 (4):
- muc5.7 (mucin5.7)
- sost (sclerostin)
- stm (starmaker)
- klf17 (KLF transcription factor 17)

Papers: Epithelial Planar Bipolarity Emerges from Notch-Mediated Asymmetric Inhibition of Emx2
